PSMD7 (Homo sapiens): relations recorded in MSigDB transcription factor motif sets

PSMD7 has its expression controlled by ATF4; BACH1; JUN; MAFG; NFE2; NFE2L1; NFE2L2.